GO term: NADPH regeneration
Species: Aspergillus nidulans FGSC A4
Database: Gene Ontology annotations
Description: A metabolic process that replenishes the cellular or compartmental pool of NADPH by transfer of reducing equivalents from a donor substrate to NADP+, independent of the route or compartment involved.
Identifier: GO:0006740
Synonyms: NADP (reduced) regeneration; NADPH replenishment; reduced NADP regeneration; reduced nicotinamide adenine dinucleotide phosphate regeneration
Parent terms: is a generation of precursor metabolites and energy; is a NADP+ metabolic process
Child terms with annotated genes: pentose-phosphate shunt (15); pentose-phosphate shunt, oxidative branch (6)
Aspect: biological process
Evidence codes: IBA biological aspect of ancestor

Genes annotated directly: involved in, IBA (6):
- ANIA_02013 (uncharacterized protein)
- ANIA_02378 (putative NAD binding Rossmann fold oxidoreductase)
- ANIA_02858 (Gfo/Idh/MocA family protein)
- ANIA_05425 (Gfo/Idh/MocA family protein)
- ANIA_05984 (putative NAD binding Rossmann fold oxidoreductase)
- ANIA_07353 (Gfo/Idh/MocA family protein)

Further genes annotated to more specific terms (15):
- AN10233
- ANIA_00240 (sedoheptulose-7-phosphate:D-glyceraldehyde-3-phosphate transaldolase TAL1)
- ANIA_00285 (6-phosphogluconolactonase)
- ANIA_02440 (ribose-5-phosphate isomerase RKI1)
- ANIA_03641 (gluconokinase gukA)
- ANIA_03954 (NADP(+)-dependent, decarboxylating phosphogluconate dehydrogenase)
- ANIA_06113 (uncharacterized protein)
- ANIA_07588 (ribulose-phosphate 3-epimerase RPE1)
- ANIA_08551 (transketolase family protein)
- ANIA_08792 (uncharacterized protein)
- ANIA_08935 (transketolase family protein)
- ANIA_09443 (uncharacterized protein)
- creA (transcription factor creA)
- gsdA
- tktA (transketolase TKL1)
